cellular response to chemical stress
Homo sapiens, Harmonizome dataset GO Biological Process Annotations 2023

Link: http://amigo.geneontology.org/amigo/term/GO_0062197
Set type: biological process
Association: gene-biological process associations from curated gene annotations
Measurement: association by literature curation

Genes (90):
NOX1 SUMO4 PARP1 DDX3X SRXN1 SETX FAS PPIA RBM11 ALDH3B1 ATG7 PIK3CA VKORC1L1 ATM LRRC8E MLST8 PRDX3 G6PD PPARGC1A SELENOS SLC4A11 MAPK8 ETV5 GPX1 ATP13A2
NFE2L2 ZFAND1 LRRC8D ZC3H12A CPEB2 PARK7 HSPA1B NUDT2 PRKAA2 PYCR2 PKD2 ERMP1 EIF2S1 GPX5 TMEM161A MGAT3 SOD2 GPX7 RPTOR MT3 STX4 CAV1 PYCR1 FOXO1 GPX8
LONP1 ATF4 SERPINB6 PINK1 SIRT2 TBC1D24 SESN2 FANCC TRIM21 KEAP1 SLC25A24 VRK2 HTRA2 PRKAA1 PRDX2 PNPT1 PRR5L LRRK2 FOXO3 CHCHD2 AIF1 ABCC1 NQO1 MTOR MSRA
PRDX5 RAD52 GSR HSPA1A ABL1 SNCA STX2 PYROXD1 TRPV4 RBX1 CCS DHRS2 STOX1 ZFP36L2 PRKD1
